transmedullary neuron Tm1
Drosophila melanogaster, FlyBase phenotype annotations (phenotypic class, or the anatomical structure affected)

Transmedullary narrow field neuron that terminates in lobula layer 1 with a bleb-type terminal arborization and that has fine arborizations in medulla layer M2 and bleb-type arborizations in M3 and M9 (Fischbach and Dittrich, 1989; Takemura et al., 2011). In the medulla, it receives strong synaptic input from lamina monopolar neuron L2 (Takemura et al., 2011; Takemura et al., 2013). It outputs onto T5 neurons (Shinomiya et al., 2019). It is a cholinergic neuron (Varija Raghu et al., 2011; Shinomiya et al., 2014). There is usually one of these cells per optic column (Nern et al., 2025).

Identifier: FBbt:00003789
Synonyms: Tm1
Parent terms: is a narrow field transmedullary neuron; is a Notch ON hemilineage secondary neuron; is a adult cholinergic neuron

Genes whose perturbation gives this phenotype (1):
- hth (homothorax): hth<Meis1-P2> (ectopic, somatic clone) PMID:21303851
